DLG4 (Homo sapiens): relations recorded in MSigDB transcription factor motif sets

DLG4 has its expression controlled by BACH1; BACH2; CRX; GATA1; JUN; PITX2; PPARA; PTF1A.